Set: integrin signaling pathway
Species: Homo sapiens
Database: Harmonizome dataset Biocarta Pathways
Link: http://cgap.nci.nih.gov/Pathways/BioCarta/h_integrinPathway
Set type: pathway
Association: protein-pathway associations from curated pathways
Measurement: association by literature curation

Genes (33):
- ACTA1 (actin alpha 1, skeletal muscle)
- ACTN1 (actinin alpha 1)
- ACTN2 (actinin alpha 2)
- ACTN3 (actinin alpha 3)
- ACTN4 (actinin alpha 4)
- BCAR1 (BCAR1 scaffold protein, Cas family member)
- BCR (BCR activator of RhoGEF and GTPase)
- CAPN1 (calpain 1)
- CAV1 (caveolin 1)
- CRKL (CRK like proto-oncogene, adaptor protein)
- CSK (C-terminal Src kinase)
- FYN (FYN proto-oncogene, Src family tyrosine kinase)
- GRB2 (growth factor receptor bound protein 2)
- HRAS (HRas proto-oncogene, GTPase)
- ITGA1 (integrin subunit alpha 1)
- ITGB1 (integrin subunit beta 1)
- LRPAP1 (LDL receptor related protein associated protein 1)
- MAPK8 (mitogen-activated protein kinase 8)
- MLC1 (modulator of VRAC current 1)
- NOLC1 (nucleolar and coiled-body phosphoprotein 1)
- PPP1R12B (protein phosphatase 1 regulatory subunit 12B)
- PTK2 (protein tyrosine kinase 2)
- PXN (paxillin)
- RAPGEF1 (Rap guanine nucleotide exchange factor 1)
- RHOA (ras homolog family member A)
- ROCK1 (Rho associated coiled-coil containing protein kinase 1)
- SHC1 (SHC adaptor protein 1)
- SOS1 (SOS Ras/Rac guanine nucleotide exchange factor 1)
- SRC (SRC proto-oncogene, non-receptor tyrosine kinase)
- TLN1 (talin 1)
- TNS1 (tensin 1)
- VCL (vinculin)
- ZYX (zyxin)
